Compound: melphalan
Species: Homo sapiens
Database: DSigDB
Evidence: approved drug, PubChem bioassay activity

Targets (16):
- MDM2 (MDM2 proto-oncogene)
- RORC (RAR related orphan receptor C): Potency 26.6032 uM
- STK33 (serine/threonine kinase 33)
- MDM4 (MDM4 regulator of p53)
- ATAD5 (ATPase family AAA domain containing 5): ATAD5 Potency (uM) 31.0171 uM
- ABCB1 (ATP binding cassette subfamily B member 1)
- NFE2L2 (NFE2 like bZIP transcription factor 2): Potency 42.1632 uM; Potency 54.4827 uM
- BRCA1 (BRCA1 DNA repair associated)
- CYP3A4 (cytochrome P450 family 3 subfamily A member 4): Potency 3.1623 uM
- TDP1 (tyrosyl-DNA phosphodiesterase 1): Potency 0.2311 uM; Potency 0.2593 uM; Potency 0.5309 uM
- NR1I2 (nuclear receptor subfamily 1 group I member 2): Potency 44.6684 uM
- BARD1 (BRCA1 associated RING domain 1)
- NR1H4 (nuclear receptor subfamily 1 group H member 4): Potency 39.8107 uM
- TP53 (tumor protein p53): Potency 13.3332 uM; Ratio Potency (uM) 18.8336 uM; Potency 25.1189 uM; Potency 26.1763 uM
- AR (androgen receptor): AR Potency (uM) 26.6032 uM; Ratio Potency (uM) 26.8325 uM; Potency 29.8493 uM; Potency 30.1065 uM
- ESR1 (estrogen receptor 1): ER Potency (uM) 17.4947 uM; Potency 23.3296 uM
